Structure: tracheal diverticulum epithelium
Species: Mus musculus
Database: Alliance of Genome Resources curated wild-type expression
Identifier: EMAPA:16742
Parent terms: is a respiratory tract epithelium; part of tracheal diverticulum
Aspect: anatomical structure

Genes expressed here (3):
- Dtna (dystrobrevin alpha): (TS15, immunohistochemistry) PMID:15261837
- Fgfr2 (fibroblast growth factor receptor 2): (TS15, RNA in situ) PMID:1315677
- Isl1 (ISL1 transcription factor, LIM/homeodomain): (TS15, knock-in reporter) PMID:23906961
